Retinal peau d'orange
Homo sapiens, Human Phenotype Ontology gene annotations

A pebbly orange appearance of the fundus that is said to resemble the skin of an orange.

Identifier: HP:0033027
Parent terms: is a Abnormal retinal morphology

Genes with this phenotype in their diseases (4):
- ABCC6 (ATP binding cassette subfamily C member 6): Pseudoxanthoma elasticum (ORPHA:758, frequent); autosomal recessive inherited pseudoxanthoma elasticum (OMIM:264800, 9/9)
- ENPP1 (ectonucleotide pyrophosphatase/phosphodiesterase 1): Pseudoxanthoma elasticum (ORPHA:758, frequent)
- XYLT1 (xylosyltransferase 1): autosomal recessive inherited pseudoxanthoma elasticum (OMIM:264800, 9/9)
- XYLT2 (xylosyltransferase 2): autosomal recessive inherited pseudoxanthoma elasticum (OMIM:264800, 9/9)

Genes in whose patients this phenotype was looked for and not seen (1):
- GGCX (gamma-glutamyl carboxylase): body skin hyperlaxity due to vitamin K-dependent coagulation factor deficiency (OMIM:610842, 0/4)
